Organism: Arabidopsis thaliana
Source: Gene Ontology annotations
Aspect: biological process
Evidence codes: IBA biological aspect of ancestor; IGI genetic interaction

Genes annotated directly (4):
- AT2G30942 (transmembrane protein, putative (DUF3317)): acts upstream of or within, IGI with LCB1, LCB2, SGD:S000004911 PMID:24214397 | involved in, IBA
- AT1G06515 (transmembrane protein, putative (DUF3317)): acts upstream of or within, IGI with LCB1, LCB2, SGD:S000004911 PMID:24214397 | involved in, IBA
- AT1G42470 (Patched family protein): acts upstream of or within, IGI with AT4G38350 PMID:26007685
- AT4G38350 (Patched family protein): acts upstream of or within, IGI with AT1G42470 PMID:26007685

GO term: regulation of sphingolipid biosynthetic process
Any process that modulates the rate, frequency or extent of sphingolipid biosynthesis. Sphingolipid biosynthesis is the chemical reactions and pathways resulting in the formation of sphingolipids, any of a class of lipids containing the long-chain amine diol sphingosine or a closely related base (a sphingoid).
Identifier: GO:0090153
Parent terms: is a regulation of macromolecule biosynthetic process; is a regulation of cellular component biogenesis; is a regulation of lipid biosynthetic process
Regulates: regulates sphingolipid biosynthetic process
